photoreceptor cell R6
Drosophila melanogaster, FlyBase phenotype annotations (phenotypic class, or the anatomical structure affected)

Outer photoreceptor cell of the adult eye whose rhabdomere is located at the right angle vertex of the shorter of the two parallel sides of the trapezoid of rhabdomeres in each ommatidium. It has a single axon that projects along a single lamina optic cartridge (Fischbach and Dittrich, 1989; Wolff and Ready, 1993).

Identifier: FBbt:00004223
Synonyms: lamina receptor cell R6; R6
Parent terms: is a outer photoreceptor cell
Child terms with annotated genes: rhabdomere R6 (18)

Genes whose perturbation gives this phenotype (71):
- trp (transient receptor potential): trp<P365> PMID:15342118
- ben (bendless): ben<1> PMID:8182464
- N (Notch): N<act.sev> (somatic clone) PMID:11463374; N<N724.sev> (somatic clone) PMID:11463374; N<intraΔ.hs.2sev> (somatic clone) PMID:11463374; 9 more
- Dsor1 (Downstream of raf1): Dsor1<XS520> PMID:8722784
- brn (brainiac): brn<l.6P6> PMID:16182276
- svp (seven up): svp<1> (somatic clone) PMID:18199577; svp<ro.PK>; svp<07842> PMID:9651479; 3 more
- egh (egghead): egh<3> PMID:16182276; egh<7> PMID:16182276; egh<9pp4> PMID:16182276
- TfIIA-S (Transcription-factor-IIA-S): TfIIA-S<E73> PMID:8557194
- pnt (pointed): pnt<1230> (somatic clone) PMID:8047146
- phyl (phyllopod): phyl<hs.sev> PMID:19153610; phyl<unspecified> PMID:9428512; phyl<1> PMID:7859287; 6 more
- so (sine oculis): so<3> (somatic clone) PMID:9428512
- retn (retained): retn<89.GAL4> (somatic clone) PMID:15576402
- faf (fat facets): faf<BX4> (ectopic) PMID:9431804
- msn (misshapen): msn<102> (somatic clone) PMID:10595512
- aos (argos): aos<Δ7> (somatic clone) PMID:1606617; aos<Δ3> (somatic clone) PMID:1606617; aos<Δ6> (somatic clone) PMID:1606617; 2 more
- dock (dreadlocks): dock<04723> PMID:10595512; dock<04723> PMID:9482841
- B-H1 (BarH1): B-H1<sev.PH> PMID:9705222
- rdgA (retinal degeneration A): rdgA<1>; rdgA<3>; rdgA<1> PMID:9183747
- cutlet (cutlet): cutlet<unspecified> PMID:11161570; cutlet<rJ865a> PMID:11161570; cutlet<J1> PMID:11161570
- Tsc1 (Tsc1): Tsc1<L115R> (somatic clone) PMID:15454083
- rl (rolled): rl<1> PMID:8124723
- sli (slit): sli<k04807b>
- aop (anterior open): aop<yan-1> (ectopic) PMID:10906455; aop<ACT.GMR> PMID:10655223; aop<S2382> PMID:8722784; 2 more
- vid (visual system disorganizer): vid<1> PMID:9226435
- Raf (Raf oncogene): Raf<1> PMID:10075855; Raf<1> PMID:8013459; Raf<12> PMID:7859287; 2 more
- heca (headcase): heca<43> PMID:25210733
- norpA (no receptor potential A): norpA<P24> PMID:8617767
- otk (off-track): otk<3> (somatic clone) PMID:15456725
- Jra (Jun-related antigen): Jra<S82A.T92A.T107A.hs.sev> PMID:8670899
- Rap1 (Rap1 GTPase): Rap1<rvB3> (somatic clone) PMID:22355117; Rap1<R-1> PMID:1934069
- eya (eyes absent): eya<cli-IID> (somatic clone) PMID:9428512
- limbo (limbo): limbo<1> PMID:7857635
- CSN5 (COP9 signalosome subunit 5): CSN5<quo-1> (somatic clone) PMID:11779478
- ninaA (neither inactivation nor afterpotential A): ninaA<3> PMID:1913822
- sbb (scribbler): sbb<04440> PMID:10811916; sbb<1> (somatic clone) PMID:10804172; sbb<5> PMID:10811916; 5 more
- Nrt (Neurotactin): Nrt<M100> (somatic clone) PMID:9671493
- Cds (CDP-diacylglycerol synthase): Cds<1> PMID:7816135
- ari-1 (ariadne 1): ari-1<3747> (somatic clone) PMID:10880484
- fzr (fizzy-related): fzr<x-3> PMID:8885197
- Sos (Son of sevenless): Sos<ex63> PMID:1846090; Sos<x122> PMID:1846090; Sos<34Ea-7> PMID:1846090
- Delta (delta): Delta<UAS.cHa> PMID:19153610
- unk (unkempt): unk<ex24> (somatic clone) PMID:25210733
- ave (aveugle): ave<108V> (somatic clone) PMID:16600911
- not (non-stop): not<1> PMID:7857635; not<02069> PMID:7857635
- Sema1a (Semaphorin 1a): Sema1a<k13702> PMID:15456725
- emc (extra macrochaetae): emc<AP6> (ectopic) PMID:19118542
- rasp (rasp): rasp<T802> PMID:23902690; rasp<T392> (somatic clone, third instar larval stage) PMID:16459296
- Ptp69D (Protein tyrosine phosphatase 69D): Ptp69D<H24> (somatic clone) PMID:10648243; Ptp69D<1> (somatic clone) PMID:10230791; Ptp69D<unspecified> PMID:10230791
- spi (spitz): spi<2> PMID:9845371; spi<1> PMID:9845371; spi<3> PMID:9845371
- Vps4 (Vacuolar protein sorting 4): Vps4<3B1> (somatic clone, third instar larval stage) PMID:25790850
- esc (extra sexcombs): esc<ΔGH> (somatic clone) PMID:9343430
- dac (dachshund): dac<1> PMID:7821215; dac<P> PMID:7821215
- CadN (Cadherin-N): CadN<unspecified> (somatic clone) PMID:11683994
- ninaE (neither inactivation nor afterpotential E): ninaE<17> PMID:1608933; ninaE<ΔAsn20> PMID:8038132
- cnk (connector enhancer of ksr): cnk<sag13L> (somatic clone) PMID:10906455; cnk<sag13L> PMID:10906455
- eql (equatorial-less): eql<2> PMID:7796535; eql<2> (somatic clone) PMID:7796535
- eddy (eddy): eddy<1> PMID:7857635
- rdgB (retinal degeneration B): rdgB<2> PMID:9221785; rdgB<5>; rdgB<9>; 5 more
- lz (lozenge): lz<L> PMID:27747375; lz<K> PMID:27747375; lz<s> PMID:27747375; 1 more
- Ras64B (Ras oncogene at 64B): Ras64B<V12.sev> PMID:1311054
- bif (bifocal): bif<R47> PMID:12467587
- sev (sevenless): sev<14> (somatic clone, increased number) PMID:22355117
- shakB (shaking B): shakB<2> PMID:12177205
- DCTN1-p150 (Dynactin 1, p150 subunit): DCTN1-p150<t.hs> PMID:9108366
- mask (multiple ankyrin repeats single KH domain): mask<10.22> (somatic clone) PMID:11782402
- Ras85D (Ras oncogene at 85D): Ras85D<V12.sev> PMID:1311054; Ras85D<V12.sev.3sE> PMID:1311054
- ort (ora transientless): ort<1> PMID:2004416; ort<1> PMID:2437266
- diva (divagari): diva<1> PMID:7857635; diva<2> PMID:7857635
- Rheb (Ras homolog enriched in brain): Rheb<2D1> (somatic clone) PMID:25210733
- Apc (APC-like): Apc<Q8> PMID:9657150
- ro (rough): ro<sev.PI> (ectopic) PMID:1974228; ro<sev.PII> (ectopic) PMID:1974228; ro<hs.sev1> (ectopic) PMID:1974229

Further genes annotated to more specific terms (11):
- Rab6 (Rab6)
- rdgB::Rnor\Pitpna
- Lrpprc2 (Leucine-rich pentatricopeptide repeat containing 2)
- Su(rdgB)116 (Su(rdgB)116)
- prom (prominin)
- Cnx99A (Calnexin 99A)
- ninaG (ninaG)
- ttk (tramtrack)
- oc (ocelliless)
- ktub (king tubby)
- rdgC (retinal degeneration C)
